# familial episodic pain syndrome 1

Organism: Rattus norvegicus
Source: Alliance of Genome Resources disease annotations
Evidence codes: IEA electronic annotation

A familial episodic pain syndrome characterized by onset in infancy of episodic debilitating upper body pain triggered by fasting, cold, and physical stress that has material basis in heterozygous mutation in the TRPA1 gene on chromosome 8q13.

Associated genes (1):
- Trpa1 (transient receptor potential cation channel, subfamily A, member 1): implicated via orthology, IEA based on TRPA1 (Hsa)

Identifier: DOID:0111729
Synonyms: FAMILIAL EPISODIC PAIN SYNDROME WITH PREDOMINANTLY UPPER BODY INVOLVEMENT; FEPS1; TRPA1-RELATED CONDITION
Parent terms: is a autosomal dominant disease; is a familial episodic pain syndrome
